DYRK3
Homo sapiens, miEAA, miRTarBase mature

microRNAs (79):
hsa-miR-4458, hsa-miR-5197-3p, hsa-miR-497-5p, hsa-miR-128-3p, hsa-miR-7114-5p, hsa-miR-4709-3p, hsa-miR-449a, hsa-miR-142-3p, hsa-miR-4287, hsa-miR-2392, hsa-miR-424-5p, hsa-miR-623, hsa-miR-27a-3p, hsa-miR-513a-5p, hsa-miR-122b-5p, hsa-miR-4500, hsa-miR-1252-3p, hsa-miR-27b-3p, hsa-let-7e-5p, hsa-miR-4252, hsa-miR-221-3p, hsa-miR-3138, hsa-let-7d-5p, hsa-miR-3133, hsa-miR-34c-5p,
hsa-miR-4310, hsa-miR-222-3p, hsa-miR-449c-5p, hsa-miR-3681-3p, hsa-let-7b-5p, hsa-miR-548au-3p, hsa-let-7a-5p, hsa-miR-15a-5p, hsa-miR-648, hsa-miR-3605-5p, hsa-miR-202-3p, hsa-miR-3714, hsa-miR-4504, hsa-miR-15b-5p, hsa-miR-4780, hsa-miR-3927-3p, hsa-let-7f-5p, hsa-miR-3185, hsa-miR-1288-5p, hsa-miR-7157-5p, hsa-let-7i-5p, hsa-miR-4468, hsa-miR-4318, hsa-miR-3646, hsa-miR-4635,
hsa-miR-6838-5p, hsa-miR-2682-5p, hsa-miR-187-5p, hsa-miR-5680, hsa-miR-5694, hsa-miR-34a-5p, hsa-miR-605-3p, hsa-miR-203a-3p, hsa-let-7c-5p, hsa-miR-6780b-3p, hsa-miR-4800-5p, hsa-miR-542-3p, hsa-miR-6894-5p, hsa-miR-16-5p, hsa-let-7g-5p, hsa-miR-449b-5p, hsa-miR-4685-3p, hsa-miR-6831-5p, hsa-miR-34b-5p, hsa-miR-556-5p, hsa-miR-936, hsa-miR-195-5p, hsa-miR-489-3p, hsa-miR-548v, hsa-miR-1827,
hsa-miR-216a-3p, hsa-miR-26b-5p, hsa-miR-186-5p, hsa-miR-98-5p
